drug transport
Homo sapiens, Harmonizome dataset GO Biological Process Annotations 2015

The directed movement of a drug, a substance used in the diagnosis, treatment or prevention of a disease, into, out of or within a cell, or between cells, by means of some agent such as a transporter or pore. (Gene Ontology, GO_0015893)

Link: http://amigo.geneontology.org/amigo/term/GO:0015893
Set type: biological process

Genes (24):
ABCB1, ABCB4, ABCC2, ABCG2, ATP8B1, CDC50A, EBP, NR1I2, PDZK1, SLC15A2, SLC17A3, SLC18A1, SLC19A1, SLC22A1, SLC22A2, SLC22A3, SLC22A5, SLC31A1, SLC46A1, SLC47A1, SLC47A2, SLC67A1, SLC75A1, TLR2
